Organism: Sus scrofa
Source: Gene Ontology annotations
Aspect: biological process
Evidence codes: IEA electronic annotation; ISS sequence or structural similarity

Genes annotated directly (1):
- EGR2 (early growth response 2): involved in, IEA; ISS

GO term: positive regulation of Schwann cell differentiation
Any process that activates or increases the frequency, rate or extent of Schwann cell differentiation.
Identifier: GO:0014040
Synonyms: up regulation of Schwann cell differentiation; up-regulation of Schwann cell differentiation; upregulation of Schwann cell differentiation
Parent terms: is a regulation of Schwann cell differentiation; is a positive regulation of glial cell differentiation
Regulates: positively regulates Schwann cell differentiation
